glyoxylate cycle
Escherichia coli K-12, Gene Ontology annotations

A modification of the TCA cycle occurring in some plants and microorganisms, in which isocitrate is cleaved to glyoxylate and succinate. Glyoxylate can then react with acetyl-CoA to form malate.

Identifier: GO:0006097
Synonyms: glyoxylate bypass
Parent terms: is a carbohydrate metabolic process; is a glyoxylate metabolic process
Aspect: biological process
Evidence codes: EXP inferred from experiment; IBA biological aspect of ancestor; IC inferred by curator; IEA electronic annotation; NAS non-traceable author statement

Genes annotated directly (6):
- aceA (isocitrate lyase): acts upstream of or within, EXP PMID:26079398; IC PMID:366070 | involved in, IBA; IEA
- aceB (malate synthase A): acts upstream of or within, IC PMID:4874804 | involved in, IEA; IBA
- aceK (isocitrate dehydrogenase kinase/phosphatase): acts upstream of or within, IC PMID:6292732 | involved in, IEA
- acnA (aconitate hydratase 1): acts upstream of or within, NAS PMID:10589714
- acnB (AcnB): acts upstream of or within, NAS PMID:10589714
- glcB (malate synthase G): involved in, IEA
